# Azinphos-methyl

Organism: Homo sapiens
Source: DSigDB
Evidence: text mining of abstracts

Genes named with it (2):
- AATF (apoptosis antagonizing transcription factor): PMID 21524429, 22467030, 23291050, 22436584, 22360939, 22360939
- PALLD (palladin, cytoskeletal associated protein): PMID 23260680, 22939129, 22221006, 22560038, 24785499, 24370859
